GO term: dynein light chain binding
Species: Xenopus laevis
Database: Gene Ontology annotations
Description: Binding to a light chain of the dynein complex.
Identifier: GO:0045503
Parent terms: is a protein binding
Aspect: molecular function
Evidence codes: IEA electronic annotation

Genes annotated directly (2):
- dync2i1.S (dynein 2 intermediate chain 1 S homeolog): enables, IEA
- dync2i1.L (dynein 2 intermediate chain 1 L homeolog): enables, IEA
